Organism: Mus musculus
Source: MSigDB 2026.2.Mm, Mammalian Phenotype Ontology

Members (10):
Arhgap29, Csnk2a1, Cyp4f39, Fgf10, Grhl3, Irf6, Ovol2, Ripk4, Tgfb3, Trp63

Set: MP_ABNORMAL_SURFACE_ECTODERM_MORPHOLOGY
any structural anomaly of the surface (external) layer of ectoderm which begins to proliferate shortly after separation from the neuroectoderm; cells from the surface ectoderm differentiate to form the epidermis; epithelia lining the mouth and nasal cavities; hair follicles and nails; the lacrimal, tarsal, salivary, sebaceous, sweat, and mammary glands, and anterior pituitary gland (adenohypophysis); inner and outer ear structures; the lens, and conjunctival and corneal epithelia; dental enamel; and the apical ectodermal ridge inducing development of the limb buds
Exact source: MP:0012532
